# regulation of meiosis I (GO:0060631)

Organism: Saccharomyces cerevisiae
Source: YeastEnrichr library GO Biological Process 2018
Set type: genes annotated to a Gene Ontology biological process

Genes (11):
- CDC7 (serine/threonine protein kinase CDC7)
- CLB1 (B-type cyclin CLB1)
- CSM4 (Csm4p)
- DBF4 (protein serine/threonine kinase activating protein DBF4)
- MMS4 (Mms4p)
- NDJ1 (Ndj1p)
- SET1 (histone methyltransferase SET1)
- SGS1 (ATP-dependent DNA helicase SGS1)
- SPO16 (Spo16p)
- SPP1 (Spp1p)
- SWD3 (Swd3p)
